phosphoenolpyruvate transmembrane transporter activity
Candida parapsilosis CDC317, Gene Ontology annotations

Enables the transfer of a phosphoenolpyruvate from one side of a membrane to the other.

Identifier: GO:0089721
Parent terms: is a monocarboxylic acid transmembrane transporter activity; is a organophosphate ester transmembrane transporter activity
Aspect: molecular function
Evidence codes: IEA electronic annotation

Genes annotated directly (1):
- SLY41 (Sly41p): enables, IEA
